Organism: Mus musculus
Source: Rat Genome Database disease ontology annotations
Evidence codes: IAGP association of genotype and phenotype; ISO sequence orthology

Genes annotated directly (1):
- Myocd (myocardin): IAGP from MouseDO; ISO from OMIM; ISO from ClinVar PMID:25741868

Disease: congenital megabladder
A bladder disease characterized by a massively dilated urinary bladder with disruption of the smooth muscle in the wall of the bladder that has material basis in heterozygous mutation in the MYOCD gene on chromosome 17p12.
Identifier: DOID:0112014
Synonyms: MGBL
Parent terms: is a autosomal dominant disease; is a physical disorder; is a bladder disease
